# GOBP_DNA_METABOLIC_PROCESS

Organism: Mus musculus
Source: MSigDB 2026.2.Mm, GO biological process

DNA metabolic process

Members (952):
Psmc3ip, Ccne1, H1f3, Hgf, Cct6a, Pms1, Cd28, Rfc4, Rmi1, Baz1a, Cd40lg, Foxl2, Nmnat1, Orc6, Hnrnpab, Chd4, Commd1, Top2a, Fan1, Endog, Otud4, Sp100, Bcl7b, Morf4l1, Primpol,
Radx, Neil2, Crhr2, Mcm4, Xpa, Swap70, Uchl3, Terb2, Poldip2, Wnt3a, Tk2, Gja1, Ube2b, Dhx9, Uvrag, Rnaseh1, Pou5f1, Dicer1, Pold1, Chd1l, Vegfa, Paxx, Timeless, Eme1, Tent4b,
Stn1, Lig4, Gli1, Tnfaip1, Exog, Usp3, Trip13, Pole4, Sirt7, Dnase2b, Klhl15, Chchd4, Egfr, Arid1a, Ercc6l2, Mnat1, Aurkb, Yy1, Dcaf1, Tnks, Tada1, Ercc6, Rev3l, Prdm9, Rad51c,
Cebpg, Bcl11b, Dusp1, Top3b, Atrx, Mapk8, Uvssa, Rad23a, Tonsl, Kdm2a, Actb, Tdrd3, Smarca2, Parn, Mcm10, Abl1, Exosc5, Nsmce1, Rnaseh2a, Cinp, Gli2, Ing5, Kctd13, Smarcb1, Myc,
E2f7, Mgmt, Zfyve26, Recql5, Nsmce2, Meiob, Rbl2, Smug1, Batf, Jade2, Fancb, Palb2, Ncaph, Rec114, Dek, Endod1, Fgf2, Ubr2, Rad17, Rad1, Ercc5, Pola2, Fmn2, Top2b, Airim,
Pml, Smchd1, Rad54b, Gtf2h2, Sycp3, Inppl1, Ube2n, Cdkn2d, Kat2a, Faap24, Orc5, Usp22, Ereg, Mpg, Parp10, Rgn, Esco2, Fh1, Mlh3, Ciz1, Rny3, Rnf169, Ddx11, Shld2, Apobec1,
Rnf212, Cct7, Nme1, Ptk2b, Gins1, Prkd2, Actl6b, Sphk1, Xrcc2, Exo5, Kin, Lox, Rexo4, Gata5, Donson, Sh2b1, Fancd2, Mir181b-1, Zscan4c, Hmbox1, Sf3b5, Chrna4, Nsmce4a, Arid2, H1f1,
Alkbh2, Rpa1, Exosc4, Sub1, Nucks1, Gin1, Top1mt, Polk, Cdkn1a, Mcm3, Acd, Tbx21, Elof1, Hfm1, Smarcc2, Zfp827, Icosl, Casp3, Noc3l, Anxa3, Brpf3, Fbxo4, Ankrd66, Npm1, Morc2b,
C1qbp, Dnase1, Tex264, Kcnk2, Orc4, Afg2a, Atm, Ints3, Ddx39b, Gtf2h1, Adprs, Hnrnpu, Hormad1, Afg2b, Nabp1, Gins4, H1f0, Vcp, Paxip1, Gmnc, Hdgfl2, Terf2ip, Stat6, Epc1, Kdm4d,
Ep400, Usp45, H1f10, Apex2, Meaf6, Dynll1, Actr8, Eya1, Blm, Cenps, Ubqln4, Carm1, Parp2, Polg, Smarca4, Pbrm1, Mtnap1, Fancc, Prim2, Fen1, Rad52, Nme8, Pfn1, Fmr1, Ino80,
Gnl3l, Ap5s1, Pds5a, Kmt5b, Isg20, Mlh1, Npas2, Mre11a, Tnks2, Cidea, Brca2, Pwwp3a, Rec8, Plk1, Marf1, Bcl7c, Supt20, Nuggc, Nme7, Ercc6l, Psmd14, Cst3, Igf1r, Kat2b, Ccna2,
Csprs, Khdc3, Top6bl, Wrn, Iffo1, Brd7, Map2k7, Ssbp1, Igfbp3, Cnbp, Aunip, Ercc4, Smg1, Rpa2, Dnase1l1, Polb, Esco1, Dmap1, Tex11, Ptprc, Dsp, Tex12, Taf5l, Aicda, Sirt6,
Nsmce3, Ptger2, Wdhd1, Dnajc2, Ap5z1, Zfp830, Cgas, Mcm6, Mrgbp, LTO1, Zbtb48, Exd2, Smc4, Meioc, Ptges3, Xab2, Mdc1, H1f4, Pif1, Tcf7l2, Brcc3dc, Eya4, Mcidas, Jade3, Rfwd3,
Wrap53, Mir181b-2, Cul4b, Fgfr4, Fgfr1, Rnf212b, Samhd1, Camk2d, Sf3b3, Aplf, Eny2, Nfrkb, H2ac25, Tigar, Taf6l, E2f4, Mcm2, Npm2, Dach1, Exosc6, Hltf, Htr2a, Slc15a4, Spdya, Dclre1b,
Hus1, Neil3, Obi1, Taf2, Redic1, Tcf7, Rnf4, Zbtb1, Trrap, Mei4, Ankrd17, Egf, Taf9, Ino80d, Eme2, Prkcq, Met, Mapk3, Smarcd1, Ino80b, Hus1b, Ilkap, Bcl6, Ylpm1, Hdac8,
Neurl4, Ezh2, Stox1, Dkc1, Xrn2, Zranb3, Taf10, C3ar1, Il6, Sesn2, Smarcd3, Rrm1, Exosc3, Rag2, Fto, Eid3, Rfc1, Ddb1, Helq, Ogg1, Faap100, Swsap1, Trex2, Mcm7, Hdac9,
Phf10, Sgf29, Lef1, Hspa1a, Kdm1a, Poln, Jade1, Tnp1, Fanci, Htatsf1, Ppp4r3b, Tnfsf4, Dtl, Riox1, Epc2, Il2, Setmar, Vps72, Psme4, Zscan4d, Csnk2a2, Ube2v1, Supt6, Tada2b, Brca1,
Aktip, Smarcal1, Polr2i, Pclaf, Top1, Nbn, Rad51, Smg5, Arrb2, Gmnn, Brme1, Rif1, Rmi2, Fam168a, Shld3, Vcpip1, Rpa3, Spata22, Msh3, Babam1, Dtx3l, Tyms, Ruvbl1, H1f2, Pot1b,
Dbf4, Mbtd1, Ahr, Taf12, Gimap3, Suv39h1, Tex19.1, Alkbh1, Ruvbl2, Tfpt, Dscc1, Ino80e, Firrm, Spire2, Rev1, Dpf2, Tgfb1, Pold3, Dffa, Supt7l, Orc1, Mcmdc2, Kash5, Bard1, Atad5,
Nfatc1, Slx4, Tet2, Zbtb7a, Cdt1, Adra2a, Taf7, Cdc45, Pdgfb, Ep300, Fignl1, Ppp4r3c2, Terf2, Gch1, Xrcc1, Smarce1, Zpr1, Mutyh, Zbtb38, Chek2, Gins2, Ctnnb1, Map3k4, Pnp, Rrm2b,
Hnrnpd, Nop10, Shld1, Nscme3l, Fbh1, Prmt1, Cdk2, Ung, Tbrg1, Top3a, Supv3l1, Smarca5, Tep1, Hsf1, Fancg, Chtf18, Gtpbp4, Fancf, Atrip, Atr, Tfrc, Mas1, Niban2, Etaa1, Cdk1,
Polg2, Banf1, Aifm1, Ppp4c, Dclre1a, Xrcc4, Setx, Akt1, Rnf8, Gfer, Wdr48, Ticrr, Huwe1, H2ax, Oga, Mcrs1, Hspd1, Ptger4, Spire1, Rtel1, Ifng, Pias4, Sin3a, Foxm1, Faf1,
Rad18, Slf1, Gins3, Alkbh3, Phb1, Enpp7, H1f9, Dmc1, Sanbr, Tspyl2, Setd7, Ercc8, Ing3, Fbxo5, Map2k4, Atxn7, Swi5, Fhit, Orc3, Rnf126, Nme3, Pole, Hells, Pkib, Mad2l2,
Shoc1, Hsf2bp, Pole3, Rag1, Nynrin, Gtf2h5, Ccne2, Dnaja3, Zmpste24, Foxp1, Cyp1b1, Mus81, Usp47, Eepd1, Hmces, Sfpq, Tinf2, Actl6a, Smarcd2, Blvra, Poll, Ehmt2, Smoc2, Slx1b, Grwd1,
Smarcad1, Smc2, Sycp1, Rad51d, Tipin, Tdp2, Fancm, Ube2v2, Sprtn, 1700028K03Rik, Gen1, Prkcg, Msh5, Nox4, Fzr1, Pam16, Polh, Rnf138, Cbs, Mnd1, Ufl1, Cbx8, Stk19, Mcm8, Zfp365,
Prkcd, Ankrd1, Cdk9, Cetn2, Pms2, Trex1, Il4, Zgrf1, Otub1, Hdac10, Cdc42, Crebbp, Ier3, Bax, Nhej1, Bcl7a, Ndfip1, Mgme1, Ube2a, Ccr6, Msh2, Nabp2, Foxp3, Terb1, Pgbd5,
Cct5, Ggn, Klf4, Neil1, Wrnip1, Rnaseh2c, Dpf1, Rhno1, Fgf10, Fus, Mcm5, Tdg, Tnf, Spidr, Ddx1, Ttf2, Pinx1, E4f1, Usp1, Zmynd8, Src, Exo1, Parg, Spo11, Prim1,
Morf4l2, Dctpp1, Rad50, Mcm9, Poli, Pola1, Smpd3, Twist1, Xrcc5, Ankrd31, Brd9, Nfkbiz, Polq, Hinfp, Tfdp1, Apbb1, Tmem161a, Mpv17, Tk1, Hpf1, Atg7, Usp9x, Cct8, Trp53bp1, Gstt1,
Parp1, Shmt1, Dffb, Tex15, Prpf19, Gtf2h3, Dntt, Gnl3, Bach1, Xrn1, Nthl1, Pak3, Mettl4, Dnase1l2, Polm, Bod1l, Ppp4r3a, Pias1, Taf5, Tert, Lig1, Mcmbp, Syce3, Sirt1, Recql4,
Mc1r, Usp51, Faap20, Ager, Cd40, E2f8, Cacybp, Rfc3, Sem1, Mrnip, Trp53, Cdca5, Zscan4f, Senp2, Macroh2a1, Setd2, Mms22l, Rac1, Rfc5, Aste1, Naf1, Chrac1, Uimc1, Il27ra, Bend2,
Gsk3b, Smc6, Rad54l, Senp3, Pold2, Rbbp8, Cyren, Rad21l, Ucn, Eya3, Taf4, Pogz, Pot1a, Rbbp6, Ppp4r3c1, Dclre1c, Nudt16l1, H1f5, Id3, Tnfsf13, Exosc10, Kat7, Hnrnpa2b1, Fanca, Mapk15,
Xpc, Mpnd, Tdp1, Nvl, Ube2t, Trim28, Smc5, Nat10, Csnk2a1, Cdc7, 4930447C04Rik, Rbx1, Hmgb2, Terc, Nppc, Traip, Pole2, Lmna, A1cf, Rad9b, Terf1, Ercc3, Rad51ap1, Lig3, Clcf1,
Usp7, Dpf3, Dnase1l3, Ooep, Apex1, Kif22, Nme5, Cck, Xrcc6, Smc3, Usp37, Ddb2, Ino80c, Hmga1, Vps54, Aptx, Ctc1, Dcp2, Rad23b, Wdr18, Hmgb1, Topbp1, Orc2, Fance, Hmgn1,
Pcna, Rrm2, Yeats4, Hnrnpa1, Msh4, Peli1, Mapk1, Skp2, Wapl, Nhp2, Chek1, Rnf168, Cfh, Rnaseh2b, Jun, Atxn7l3, Ercc1, Gar1, Hmga2, Inip, Rfc2, Nudt15, Potefam3a, Adipoq, Helb,
Fam111a, Recql, Spindoc, Nipbl, Ppp1r10, Tcf3, Eya2, Cdc6, Ankle1, Pdgfrb, Iho1, Ppp1ca, Dot1l, Gtf2h4, Brip1, Cenpx, Hcrt, Smarcc1, Nop53, Babam2, Nek7, Twnk, Atf1, Ppp4r2, Bivm,
H1f6, Kat5, Trpc2, Ccnb1ip1, Cct2, Parp9, Taf6, Axin2, Msh6, Syncrip, Rad9a, Rps3, Chtf8, Pnkp, Tnks1bp1, Ten1, Fancl, Majin, Zcwpw1, Actr5, Mbd4, Gm42742, Cct4, Smg6, Nsd2,
Kmt5c, Tada3, Zswim7, Hrob, Cul4a, Was, Zfp668, Cep63, Asf1a, Apobec3, Uchl5, Sfr1, Actr2, Upf1, Pcyt1a, Ing4, Parp3, Ccdc117, Cntd1, H1f8, Lrrc34, Brd8, 4931406C07Rik, Prkdc, Mta1,
Dnase2a, Dhx36, Tcp1, Dyrk1a, Rad21, Xrcc3, Nek2, Ascc3, Kmt5a, Wiz, Pold4, Cdadc1, Slf2, Dna2, Rpain, Gfi1, Parpbp, Brcc3, Abraxas1, Cct3, Mapkapk5, Uchl4, Park7, Ercc2, Rad51b,
Apaf1, Nudt1

Exact source: GO:0006259
